neurodevelopmental disorder with motor abnormalities, seizures, and facial dysmorphism
Homo sapiens, GenCC gene-disease validity submissions

Identifier: MONDO:0958231

Genes (1):
- PUM1 (pumilio RNA binding family member 1): moderate (autosomal dominant, Ambry Genetics); strong (autosomal dominant, PanelApp Australia) PMID:25768905 PMID:29474920; supportive (autosomal dominant, Orphanet) PMID:30903679
